Gene list: mannose binding
Species: Homo sapiens
Database: Harmonizome dataset GO Molecular Function Annotations 2023
Description: Interacting selectively and non-covalently with mannose, a monosaccharide hexose, stereoisomeric with glucose, that occurs naturally only in polymerized forms called mannans. (Gene Ontology, GO_0005537)
Link: http://amigo.geneontology.org/amigo/term/GO:0005537
Set type: molecular function
Association: gene-molecular function associations from curated gene annotations
Measurement: association by literature curation

Genes (19):
- CLEC10A (C-type lectin domain containing 10A)
- CD207 (CD207 molecule)
- ASGR1 (asialoglycoprotein receptor 1)
- CLEC17A (C-type lectin domain containing 17A)
- CD209 (CD209 molecule)
- CLEC4D (C-type lectin domain family 4 member D)
- ACR (acrosin)
- CLEC4M (C-type lectin domain family 4 member M)
- MBL2 (mannose binding lectin 2)
- CLEC4G (C-type lectin domain family 4 member G)
- ASGR2 (asialoglycoprotein receptor 2)
- LMAN2 (lectin, mannose binding 2)
- COLEC11 (collectin subfamily member 11)
- CLEC4A (C-type lectin domain family 4 member A)
- LMAN1L (lectin, mannose binding 1 like)
- CLEC6A (C-type lectin domain containing 6A)
- CLN5 (CLN5 lysosomal BMP synthase)
- LMAN2L (lectin, mannose binding 2 like)
- LMAN1 (lectin, mannose binding 1)
